Organism: Homo sapiens
Source: DSigDB
Evidence: approved drug, PubChem bioassay activity

Targets (7):
- ADORA3 (adenosine A3 receptor): IC50 8.325 uM
- AR (androgen receptor)
- CYP2C19 (cytochrome P450 family 2 subfamily C member 19): IC50 0.048 uM
- CYP2C9 (cytochrome P450 family 2 subfamily C member 9): IC50 1.1276 uM
- CYP2D6 (cytochrome P450 family 2 subfamily D member 6 (gene/pseudogene)): IC50 9.274 uM
- ESR1 (estrogen receptor 1): IC50 0.113 uM
- NFE2L2 (NFE2 like bZIP transcription factor 2): Potency 26.6011 uM

Compound: stanozolol
